Disease: Pelizaeus-Merzbacher disease
Species: Caenorhabditis elegans
Database: Alliance of Genome Resources disease annotations
Description: A hypomyelinating leukodystrophy characterized by impaired myelin formation, nystagmus, spastic quadriplegia, ataxia, and developmental delay that has material basis in mutation in the PLP1 gene on chromosome Xq22.
Identifier: DOID:3210
Synonyms: Cockayne Pelizaeus Merzbacher Disease; diffuse familial brain sclerosis; HLD1; hypomyelinating leukodystrophy 1; PMD; sudanophilic leukodystrophy
Parent terms: is a hypomyelinating leukodystrophy; is a X-linked recessive disease
Evidence codes: IEA electronic annotation

Associated genes (1):
- nmgp-1 (Neuronal Membrane GlycoProtein): implicated via orthology, IEA based on PLP1 (Hsa), Plp1 (Mmu)
